Organism: Homo sapiens
Source: Gene Ontology annotations
Aspect: biological process
Evidence codes: IEA electronic annotation; ISS sequence or structural similarity

Genes annotated directly (5):
- SLC27A1 (solute carrier family 27 member 1): involved in, ISS (part of adipocyte); IEA
- SLC27A4 (solute carrier family 27 member 4): involved in, ISS (part of adipocyte); IEA
- SLC2A4 (solute carrier family 2 member 4): involved in, ISS; IEA
- TRARG1 (trafficking regulator of GLUT4 (SLC2A4) 1 (gene/pseudogene)): involved in, ISS; IEA
- ZDHHC7 (zDHHC palmitoyltransferase 7): involved in, ISS; IEA

GO term: glucose import in response to insulin stimulus
The directed movement of the hexose monosaccharide glucose into a cell as a result of an insulin stimulus.
Identifier: GO:0044381
Synonyms: cellular glucose import in response to insulin stimulus
Parent terms: is a D-glucose import across plasma membrane; part of cellular response to insulin stimulus
